Organism: Homo sapiens
Source: Human Phenotype Ontology gene annotations

Genes with this phenotype in their diseases (9):
- ATP7A (ATPase copper transporting alpha): Occipital horn syndrome (ORPHA:198, occasional)
- CHD7 (chromodomain helicase DNA binding protein 7): CHARGE syndrome (OMIM:214800, 2/3)
- DYNC2H1 (dynein cytoplasmic 2 heavy chain 1): asphyxiating thoracic dystrophy 3 (OMIM:613091, occasional)
- FLVCR1 (FLVCR choline and heme transporter 1): neurodevelopmental disorder with microcephaly, absent speech, and hypotonia (OMIM:621060, 1/1)
- GeneID:105804841: hypoplastic or aplastic tibia with polydactyly (OMIM:188740)
- GLI3 (GLI family zinc finger 3): Isolated tibial hemimelia (ORPHA:93322, very frequent)
- LMBR1 (limb development membrane protein 1): laurin-Sandrow syndrome (OMIM:135750); Laurin-Sandrow syndrome (ORPHA:2378, frequent)
- LONP1 (lon peptidase 1, mitochondrial): CODAS syndrome (OMIM:600373, 1/7)
- PITX1 (paired like homeodomain 1): clubfoot (OMIM:119800, 1/3)

Phenotype: Absent tibia
Absence of the tibia.
Identifier: HP:0009556
Synonyms: Absent shankbone; Absent shinbone; Aplasia of the tibia
Parent terms: is a Aplasia/Hypoplasia of the tibia; is a Aplasia involving bones of the lower limbs
